Disease: mucinous adenocarcinoma
Species: Drosophila melanogaster
Database: Alliance of Genome Resources disease annotations
Description: An adenocarcinoma that derives from epithelial cells originating in glandular tissue, which produce mucin.
Identifier: DOID:3030
Synonyms: Colloid Carcinoma; colloid carcinomas; Mucinous Adenocarcinomas; Mucinous Carcinoma; mucinous carcinomas; mucin-producing adenocarcinoma
Parent terms: is a adenocarcinoma; is a Cystic, Mucinous, and Serous Neoplasms
Child terms with annotated genes: cervical mucinous adenocarcinoma (1)
Evidence codes: IEA electronic annotation

Associated genes (4):
- zfh2 (Zn finger homeodomain 2): marker via orthology, IEA based on ZFHX3 (Hsa)
- Hml (Hemolectin): marker via orthology, IEA based on MUC2 (Hsa), MUC5AC (Hsa), MUC6 (Hsa); IEA based on MUC5AC (Hsa)
- Muc11A (Mucin 11A): implicated via orthology, IEA based on MUC1 (Hsa)
- Muc12Ea (Mucin 12Ea): implicated via orthology, IEA based on MUC1 (Hsa)

Further genes annotated to more specific terms (1):
- Lkb1 (Lkb1 kinase)
